# Diaphragmatic Hernia

Organism: Mus musculus
Source: Rat Genome Database disease ontology annotations
Evidence codes: EXP inferred from experiment; ISO sequence orthology

Protrusion of abdominal structures into the THORAX as a result of congenital or traumatic defects in the respiratory DIAPHRAGM.

Genes annotated directly (47):
- Agt (angiotensinogen): ISO from CTD PMID:16292651
- Agtr1a (angiotensin II receptor, type 1a): EXP from CTD PMID:16292651
- Agtr1b (angiotensin II receptor, type 1b): EXP from CTD PMID:16292651
- Aqp5 (aquaporin 5): ISO from CTD PMID:17245593
- Bmp4 (bone morphogenetic protein 4): ISO from CTD PMID:18280291
- Cftr (CF transmembrane conductance regulator): ISO from CTD PMID:16473863
- Edn1 (endothelin 1): ISO from CTD PMID:10693666
- Ednra (endothelin receptor type A): ISO from CTD PMID:10693666
- Ednrb (endothelin receptor type B): ISO from CTD PMID:10693666
- Eln (elastin): ISO from CTD PMID:10359170
- Fgf18 (fibroblast growth factor 18): ISO from CTD PMID:17303798
- Fgf2 (fibroblast growth factor 2): ISO from CTD PMID:10646786
- Foxa2 (forkhead box A2): ISO from CTD PMID:16863852
- Gata4 (GATA binding protein 4): ISO from CTD PMID:18280291
- Gata6 (GATA binding protein 6): ISO from CTD PMID:18280291
- Gja1 (gap junction protein, alpha 1): ISO from CTD PMID:16292552
- Hoxa5 (homeobox A5): ISO from CTD PMID:18351244
- Hoxb3 (homeobox B3): ISO from CTD PMID:18351244
- Huwe1 (HECT, UBA and WWE domain containing 1): ISO from ClinVar PMID:25741868
- Icam1 (intercellular adhesion molecule 1): ISO from CTD PMID:12759764
- Igf1 (insulin-like growth factor 1): ISO from CTD PMID:10370016
- Igf2 (insulin-like growth factor 2): ISO from CTD PMID:10370016
- Il6 (interleukin 6): ISO from CTD PMID:18500730
- Kcna2 (potassium voltage-gated channel, shaker-related subfamily, member 2): ISO from CTD PMID:15088113
- Kcnb1 (potassium voltage gated channel, Shab-related subfamily, member 1): ISO from CTD PMID:15088113
- Kcnma1 (potassium large conductance calcium-activated channel, subfamily M, alpha member 1): ISO from CTD PMID:15088113
- Lrp2 (low density lipoprotein receptor-related protein 2): ISO from CTD PMID:17632512
- Myod1 (myogenic differentiation 1): ISO PMID:21258934
- Nkx2-1 (NK2 homeobox 1): ISO from CTD PMID:10830305; ISO PMID:17245593
- Nos3 (nitric oxide synthase 3, endothelial cell): ISO from CTD PMID:7576705; ISO PMID:7576705
- Nppa (natriuretic peptide type A): ISO from CTD PMID:11584395
- Nr2f2 (nuclear receptor subfamily 2, group F, member 2): ISO from CTD PMID:17436238
- Pax3 (paired box 3): ISO PMID:15616818
- Rlim (ring finger protein, LIM domain interacting): ISO from ClinVar PMID:25741868
- Rxra (retinoid X receptor alpha): ISO PMID:17270546
- Sftpb (surfactant associated protein B): ISO from CTD PMID:10830305
- Sftpc (surfactant associated protein C): ISO from CTD PMID:10751355
- Slit3 (slit guidance ligand 3): ISO from CTD PMID:17436238
- Stra6 (stimulated by retinoic acid gene 6): ISO from CTD PMID:17273977
- Tgfb1 (transforming growth factor, beta 1): ISO from CTD PMID:10646786; ISO PMID:19635314
- Thra (thyroid hormone receptor alpha): ISO from CTD PMID:11685700
- Thrb (thyroid hormone receptor beta): ISO from CTD PMID:11685700
- Tnf (tumor necrosis factor): ISO from CTD PMID:10541330
- Uchl1 (ubiquitin carboxy-terminal hydrolase L1): ISO from CTD PMID:18958481
- Vcam1 (vascular cell adhesion molecule 1): ISO from CTD PMID:12759764
- Wt1 (WT1 transcription factor): ISO from CTD PMID:17436238
- Zfpm2 (zinc finger protein, multitype 2): ISO from CTD PMID:17436238

Further genes annotated to more specific terms (106):
- Ace (angiotensin I converting enzyme)
- Actb (actin, beta)
- Afg3l2 (AFG3-like AAA ATPase 2)
- Agtr2 (angiotensin II receptor, type 2)
- Aldh1a2 (aldehyde dehydrogenase family 1, subfamily A2)
- Arid1a (AT-rich interaction domain 1A)
- Arid2 (AT-rich interaction domain 2)
- Armc9 (armadillo repeat containing 9)
- Atp7a (ATPase, copper transporting, alpha polypeptide)
- Atrx (ATRX, chromatin remodeler)
- Bap1 (Brca1 associated protein 1)
- Cbl (Cbl proto-oncogene)
- Ccl2 (C-C motif chemokine ligand 2)
- Ccn2 (cellular communication network factor 2)
- Cdk8 (cyclin dependent kinase 8)
- Cep290 (centrosomal protein 290)
- Chd7 (chromodomain helicase DNA binding protein 7)
- Clcn4 (chloride channel, voltage-sensitive 4)
- Des (desmin)
- Dll3 (delta like canonical Notch ligand 3)
- Efemp1 (epidermal growth factor-containing fibulin-like extracellular matrix protein 1)
- Eng (endoglin)
- Ep300 (E1A binding protein p300)
- Epo (erythropoietin)
- Fbn1 (fibrillin 1)
- Fgfrl1 (fibroblast growth factor receptor-like 1)
- Foxc2 (forkhead box C2)
- Foxf1 (forkhead box F1)
- Fras1 (Fraser extracellular matrix complex subunit 1)
- Frem1 (Fras1 related extracellular matrix protein 1)
- Frem2 (Fras1 related extracellular matrix protein 2)
- Frmpd4 (FERM and PDZ domain containing 4)
- Gon7 (GON7 subunit of KEOPS complex)
- Htr2a (5-hydroxytryptamine (serotonin) receptor 2A)
- Igf1r (insulin-like growth factor I receptor)
- Igf2r (insulin-like growth factor 2 receptor)
- Igfbp3 (insulin-like growth factor binding protein 3)
- Igfbp5 (insulin-like growth factor binding protein 5)
- Insr (insulin receptor)
- Kcna1 (potassium voltage-gated channel, shaker-related subfamily, member 1)
- Kcnq5 (potassium voltage-gated channel, subfamily Q, member 5)
- Kif1a (kinesin family member 1A)
- Kif7 (kinesin family member 7)
- Kmt2d (lysine (K)-specific methyltransferase 2D)
- Lage3 (L antigen family, member 3)
- Lcn2 (lipocalin 2)
- Lrp1 (low density lipoprotein receptor-related protein 1)
- Ltbp4 (latent transforming growth factor beta binding protein 4)
- Lztr1 (leucine-zipper-like transcriptional regulator, 1)
- Mesp2 (mesoderm posterior 2)
- Met (met proto-oncogene, receptor tyrosine kinase)
- Mks1 (MKS transition zone complex subunit 1)
- Mn1 (Mn1 proto-oncogene, transcriptional regulator)
- Morc2a (microrchidia 2A)
- Mpo (myeloperoxidase)
- Myh7 (myosin, heavy polypeptide 7, cardiac muscle, beta)
- Myrf (myelin regulatory factor)
- Ndst1 (N-deacetylase/N-sulfotransferase (heparan glucosaminyl) 1)
- Nipbl (NIPBL cohesin loading factor)
- Nsd1 (nuclear receptor-binding SET-domain protein 1)
- Nup107 (nucleoporin 107)
- Nup133 (nucleoporin 133)
- Ogt (O-linked N-acetylglucosamine (GlcNAc) transferase (UDP-N-acetylglucosamine:polypeptide-N-acetylglucosaminyl transferase))
- Osgep (O-sialoglycoprotein endopeptidase)
- Pdgfra (platelet derived growth factor receptor, alpha polypeptide)
- Pigl (phosphatidylinositol glycan anchor biosynthesis, class L)
- Pim1 (Pim1, proto-oncogene, serine/threonine kinase)
- Pls3 (plastin 3 (T-isoform))
- Pmm2 (phosphomannomutase 2)
- Pprc1 (peroxisome proliferative activated receptor, gamma, coactivator-related 1)
- Pqbp1 (polyglutamine binding protein 1)
- Ptch1 (patched 1)
- Ptger1 (prostaglandin E receptor 1 (subtype EP1))
- Ptgir (prostaglandin I receptor (IP))
- Rad21 (RAD21 cohesin complex component)
- Rhoa (ras homolog family member A)
- Robo4 (roundabout guidance receptor 4)
- Scnn1a (sodium channel, nonvoltage-gated 1 alpha)
- Scnn1b (sodium channel, nonvoltage-gated 1 beta)
- Setd2 (SET domain containing 2)
- Sftpa1 (surfactant associated protein A1)
- Skic3 (SKI3 subunit of superkiller complex)
- Slc12a2 (solute carrier family 12, member 2)
- Slc2a10 (solute carrier family 2 (facilitated glucose transporter), member 10)
- Slc6a4 (solute carrier family 6 (neurotransmitter transporter, serotonin), member 4)
- Slit2 (slit guidance ligand 2)
- Smarca4 (SWI/SNF related, matrix associated, actin dependent regulator of chromatin, subfamily a, member 4)
- Sod1 (superoxide dismutase 1, soluble)
- Sod2 (superoxide dismutase 2, mitochondrial)
- Sox7 (SRY (sex determining region Y)-box 7)
- Stag2 (STAG2 cohesin complex component)
- Stat3 (signal transducer and activator of transcription 3)
- Taf1 (TATA-box binding protein associated factor 1)
- Tbx1 (T-box 1)
- Tprkb (Tp53rk binding protein)
- Trio (triple functional domain (PTPRF interacting))
- Trp53rka (transformation related protein 53 regulating kinase A)
- Trps1 (transcriptional repressor GATA binding 1)
- Trpv4 (transient receptor potential cation channel, subfamily V, member 4)
- Vegfa (vascular endothelial growth factor A)
- Wdr4 (WD repeat domain 4)
- Wdr44 (WD repeat domain 44)
- Wdr73 (WD repeat domain 73)
- Wnt11 (WNT family member 11)
- Yrdc (yrdC domain containing (E.coli))
- Zfp592 (zinc finger protein 592)

Identifier: DOID:9009073
Synonyms: Diaphragmatic Hernias
Parent terms: is a diaphragm disease; is a enterocele
Child terms with annotated genes: spondylocostal dysostosis 1 (2); hiatus hernia (27); congenital diaphragmatic hernia (94)
